# Vaso-occlusive Crisis

Organism: Mus musculus
Source: Rat Genome Database disease ontology annotations
Evidence codes: IMP mutant phenotype; ISO sequence orthology

A common painful complication of sickle cell anemia in adolescents and adults.

Genes annotated directly (6):
- Gstm1 (glutathione S-transferase, mu 1): severity, ISO PMID:24840051
- Pde9a (phosphodiesterase 9A): treatment, IMP PMID:22833547
- Gstt1 (glutathione S-transferase, theta 1): ISO PMID:23590899
- Nos3 (nitric oxide synthase 3, endothelial cell): susceptibility, ISO PMID:25263931
- Slc4a1 (solute carrier family 4 (anion exchanger), member 1): ISO PMID:23643401
- Mbl2 (mannose-binding lectin (protein C) 2): susceptibility, ISO PMID:20172753

Identifier: DOID:9003197
Synonyms: Hemoglobin SS disease with vasoocclusive crisis
Parent terms: is a sickle cell anemia
